# MP_RESPIRATORY_DISTRESS

Organism: Mus musculus
Source: MSigDB 2026.2.Mm, Mammalian Phenotype Ontology

physical difficulty or impaired ability to breathe; signs include: shortness of breath, labored breathing, gasping, increased work of breathing, inadequate respiratory effort, and/or irregular breathing

Members (203):
Abca1 Abca3 Acan Ackr3 Adam17 Adamtsl2 Adgrf5 Aldh1a3 Arl6 Ascl1 Bpnt2 Bsg Cc2d1a Cdkn1c Cebpa Chst11 Clec1b Col1a1 Col2a1 Col4a1 Col5a2 Cpeb4 Crb3 Crhr1 Cul7
Cyp1a2 Cyp26b1 Dach1 Dbnl Dbt Dcc Derl2 Dgkd Disp1 Dlg1 Dlx2 Dlx5 Dmrt2 Dnah5 Dpp4 Dscam Dsg3 Dvl3 E2f3 Ednrb Efemp2 Egfr Egr2 Elk3 Eng
Epas1 Fbln1 Fbn1 Fbxw8 Fendrr Fgf9 Fgfr2 Fgfr3 Fgfrl1 Fkbp1a Fkbp8 Foxf1 Foxg1 Fstl1 Gad1 Git1 Gli3 Gnas Gorab Gpr4 Grem1 Grin1 Gt(ROSA)26Sor Gyg1 Hck
Hey2 Hoxa5 Hoxb2 Hoxb4 Hspa5 Igf2r Inppl1 Irx1 Itga9 Jag2 Kcnj2 Kdm6a Kifbp Kl Lactb2 Lamc2 Ldb3 Lmod2 Lpcat1 Ltbp4 Mafb Man1a2 Mapk6 Matr3 Mcrip1
Mdfi Mdfic Mecp2 Mmut Mn1 Msx1 Mtm1 Muc4 Mycbp2 Mycn Myf6 Nabp2 Ndn Ndst1 Ndufs4 Nedd4l Nemf Neu1 Nfib Nkx3-2 Nos3 Nosip Npas3 Nr3c1 Ola1
Parl Pax3 Pax9 Pds5a Pds5b Pex10 Pex13 Pex5 Phf14 Phox2a Pkd1 Plaa Plagl1 Prdm16 Prop1 Prox1 Prrx1 Ptges3 Ptpn6 Rapsn Rb1 Rcn3 Ror1 Ror2 Ryr1
Scg5 Scn2a Scn4a Scn8a Scnn1a Sfn Sftpb Sim2 Slc27a4 Slc38a2 Slc5a3 Slc6a9 Slit3 Smpd1 Smpd3 Sox2 Sox5 Sox6 Sox9 Sp7 Spag17 Srrm4 Sting1 Stk40 Suco
Sulf2 Tbx18 Tbx22 Tcf15 Tcf21 Tcof1 Tgfb2 Tgfb3 Thrb Timp3 Tlx3 Tmem38b Tnni3 Tnrc6c Tph1 Tpp1 Trps1 Trpv4 Tshz1 Tshz3 Tubb2b Tubb3 Vegfa Wfdc2 Zeb1
Zfand5 Zfhx4 Zswim8

Exact source: MP:0001954
